SEC31A (Homo sapiens): relations recorded in curated interaction databases

SEC31A interacts with AATK (IntAct/BioGRID) [PMID 35384245]; ABCC6 (BioGRID) [PMID 29704455]; ADISSP (BioGRID) [PMID 35831314]; ALDH5A1 (BioGRID) [PMID 26344197]; ALG2 (BioGRID) [PMID 20691033]; ALK (IntAct/BioGRID) [PMID 35384245]; AP1S1 (BioGRID) [PMID 35831314]; APC (IntAct/BioGRID) [PMID 20936779]; APEX1 (BioGRID) [PMID 28986522]; ARHGAP17 (BioGRID) [PMID 35831314]; ARIH1 (BioGRID) [PMID 27565346]; ARMT1 (BioGRID) [PMID 26344197]; ARRB1 (BioGRID) [PMID 35831314]; ATP6V1C1 (BioGRID) [PMID 26344197]; ATP6V1D (BioGRID) [PMID 26344197]; B3GAT1 (BioGRID) [PMID 34079125]; BAP1 (BioGRID) [PMID 35446349]; BET1 (IntAct/BioGRID) [PMID 29568061]; BHLHE40 (BioGRID) [PMID 35659652]; BIRC3 (BioGRID) [PMID 30948266]; BRCA1 (BioGRID) [PMID 26831064]; C9orf78 (BioGRID) [PMID 35241646]; CARMIL1 (BioGRID) [PMID 35831314]; CAV1 (BioGRID) [PMID 34079125]; CBS (BioGRID) [PMID 26344197].
SEC31A interacts with CCDC6 (BioGRID) [PMID 35384245]; CCDC88A (IntAct/BioGRID) [PMID 28514442]; CCNF (BioGRID) [PMID 36114006]; CD2AP (BioGRID) [PMID 35831314]; CDK9 (BioGRID) [PMID 22939629]; CFTR (IntAct) [PMID 36012204]; CHMP4C (BioGRID) [PMID 31586073]; CIT (BioGRID) [PMID 31586073]; COMT (BioGRID) [PMID 35831314]; CTH (BioGRID) [PMID 26344197]; CUL3 (IntAct/BioGRID) [PMID 21145461, 27716508, 35120648]; CUL5 (BioGRID) [PMID 35831314]; CYB5B (BioGRID) [PMID 26344197]; DHX15 (BioGRID) [PMID 26344197]; DISC1 (IntAct) [PMID 31413325]; EBAG9 (BioGRID) [PMID 34079125]; ELOB (BioGRID) [PMID 26344197]; EMD (BioGRID) [PMID 34079125]; ENO2 (BioGRID) [PMID 26344197]; EPHA8 (IntAct/BioGRID) [PMID 35384245]; ERBB2 (IntAct/BioGRID) [PMID 35384245]; ERGIC2 (BioGRID) [PMID 34079125]; ESR2 (BioGRID) [PMID 29509190]; FDPS (BioGRID) [PMID 26344197]; FGFR1 (IntAct/BioGRID) [PMID 35384245].
SEC31A interacts with FGFR4 (IntAct/BioGRID) [PMID 35384245]; FHL5 (IntAct/BioGRID) [PMID 32296183]; FLT4 (IntAct/BioGRID) [PMID 35384245]; FURIN (BioGRID) [PMID 34709727]; GATA4 (BioGRID) [PMID 35659652]; GFUS (BioGRID) [PMID 26344197]; GJA1 (BioGRID) [PMID 34079125]; GJD3 (BioGRID) [PMID 34079125]; GNPDA1 (IntAct/BioGRID) [PMID 28514442, 33961781]; GORASP1 (BioGRID) [PMID 33961781]; GRPEL2 (BioGRID) [PMID 35831314]; HNF4A (BIND) [PMID 14988562]; HNRNPA1 (BioGRID) [PMID 26344197]; HSD17B10 (BioGRID) [PMID 26344197]; HSD3B7 (BioGRID) [PMID 34079125]; HSPA1A (BioGRID) [PMID 32687490]; HSPA1B (BioGRID) [PMID 32687490]; HSPA7 (BioGRID) [PMID 32687490]; HSPA8 (BioGRID) [PMID 22939629]; IDE (BioGRID) [PMID 35831314]; IFITM1 (BioGRID) [PMID 34709727]; IGF1R (IntAct/BioGRID) [PMID 35384245]; ITGA4 (BioGRID) [PMID 22623428]; KCNJ2 (IntAct) [PMID 32541000]; KIF14 (BioGRID) [PMID 31586073].
SEC31A interacts with KIF23 (BioGRID) [PMID 31586073]; KLHL12 (BioGRID) [PMID 27565346, 27716508, 35120648]; LCOR (IntAct) [PMID 35914814]; LGALS9 (BioGRID) [PMID 31995728]; LMBR1L (BioGRID) [PMID 31073040]; LRPAP1 (BioGRID) [PMID 35831314]; LRRK2 (IntAct) [PMID 31046837]; LSM14A (BioGRID) [PMID 35831314]; LUZP1 (IntAct/BioGRID) [PMID 30021884]; MAP7D3 (BioGRID) [PMID 35831314]; MAPT (IntAct/BioGRID) [PMID 35063084, 35831314]; MAX (BIND) [PMID 12808131]; MOV10 (BioGRID) [PMID 22658674]; MSN (BioGRID) [PMID 35271311]; MUSK (IntAct/BioGRID) [PMID 35384245]; MYC (BioGRID) [PMID 29467282]; MYCN (BioGRID) [PMID 35013218]; MYO10 (BioGRID) [PMID 36861887]; MYOM2 (IntAct/BioGRID) [PMID 23414517]; NAPRT (BioGRID) [PMID 26344197]; NOC4L (IntAct/BioGRID) [PMID 28514442, 33961781]; NOP14 (IntAct/BioGRID) [PMID 28514442, 33961781, 35271311]; NSF (BioGRID) [PMID 26344197, 35831314]; NTRK1 (IntAct/BioGRID) [PMID 25921289, 35384245]; NTRK3 (IntAct/BioGRID) [PMID 35384245].
SEC31A interacts with NUDT13 (BioGRID) [PMID 26344197]; NUP155 (BioGRID) [PMID 34079125]; NUP50 (BioGRID) [PMID 35831314]; NXF1 (BioGRID) [PMID 22658674]; OPTN (BioGRID) [PMID 33545068]; PARP1 (BioGRID) [PMID 35013556]; PCM1 (BioGRID) [PMID 35384245]; PDCD6 (IntAct/BioGRID) [PMID 17196169, 18256029, 27716508, 32878247, 35120648, 35271311]; PDGFRA (IntAct/BioGRID) [PMID 35384245]; PDPK1 (BioGRID) [PMID 35831314]; PEF1 (BioGRID) [PMID 27716508, 35120648]; PFDN1 (IntAct/BioGRID) [PMID 21900206]; PIH1D1 (BioGRID) [PMID 28515276]; PLBD2 (BioGRID) [PMID 35831314]; PLEKHA4 (BioGRID) [PMID 31091453]; PLS3 (BioGRID) [PMID 35831314]; POLR1E (BioGRID) [PMID 35271311]; PPL (BioGRID) [PMID 35831314]; PPP1CA (IntAct/BioGRID) [PMID 25593058, 29669786]; PRKN (BioGRID) [PMID 35256949, 35509820, 35987950]; PRNP (BioGRID) [PMID 21301993, 36543142]; PSME1 (BioGRID) [PMID 35831314]; PSME2 (BioGRID) [PMID 35831314]; QRICH1 (BioGRID) [PMID 35831314]; RAB14 (BioGRID) [PMID 35271311].
SEC31A interacts with RABGGTA (BioGRID) [PMID 35271311]; RAF1 (IntAct) [PMID 37045861]; REL (IntAct/BioGRID) [PMID 25416956]; RET (IntAct/BioGRID) [PMID 35384245]; RIN3 (IntAct/BioGRID) [PMID 32552912]; RRM2 (BioGRID) [PMID 35831314]; RTCB (BioGRID) [PMID 35831314]; SAR1A (BioGRID) [PMID 26344197, 35844135]; SAR1B (BioGRID) [PMID 35844135]; SCYL1 (IntAct/BioGRID) [PMID 26186194, 28514442, 32707033, 33961781, 35271311]; SEC13 (IntAct/DIP/BioGRID/HPRD) [PMID 10788476, 15146057, 16407955, 18692470, 19822759, 22939629 and 7 more]; SEC23A (IntAct/BioGRID) [PMID 18692470, 26344197, 27716508]; SEC23B (BioGRID) [PMID 26344197, 27716508, 30596474]; SEC23IP (IntAct/BioGRID) [PMID 27716508, 28514442, 33961781]; SEC24B (BioGRID) [PMID 26344197]; SEC24C (IntAct/BioGRID) [PMID 18692470, 27716508]; SEC24D (BioGRID) [PMID 27716508]; SHMT2 (BioGRID) [PMID 22658674]; SPTLC1 (BioGRID) [PMID 35271311]; STAM (BioGRID) [PMID 19054391, 29604273]; STAM2 (BioGRID) [PMID 19054391]; STAU1 (BioGRID) [PMID 36232890]; STIP1 (BioGRID) [PMID 33239621]; TAF1 (BIND) [PMID 12808131]; TBCA (BioGRID) [PMID 26344197].
SEC31A interacts with TBK1 (BioGRID) [PMID 37506885]; TFG (IntAct/BioGRID) [PMID 26186194, 26496610, 28514442, 33961781]; TMED10 (BioGRID) [PMID 35271311]; TMEM17 (IntAct/BioGRID) [PMID 26638075]; TMPRSS2 (BioGRID) [PMID 34709727]; TNNT1 (IntAct/BioGRID) [PMID 21900206]; TP53 (IntAct/BioGRID) [PMID 29653964, 32807901, 34591612]; TPD52L2 (BioGRID) [PMID 26344197]; TPRKB (BioGRID) [PMID 35831314]; TRIM25 (BioGRID) [PMID 26344197, 35831314]; TRIM28 (BioGRID) [PMID 29955894]; TRIM67 (BioGRID) [PMID 36215168]; TRMT1 (BioGRID) [PMID 35831314]; TSC1 (IntAct/BioGRID) [PMID 21653829]; TSC22D2 (BioGRID) [PMID 27337956]; UBAC1 (IntAct) [PMID 31413325]; UBC (BioGRID) [PMID 27716508]; UBE2M (BioGRID) [PMID 28581483]; USP8 (BioGRID) [PMID 29604273]; VCAM1 (IntAct/BioGRID) [PMID 19738201, 22623428]; VCP (BioGRID) [PMID 29540532]; VIRMA (BioGRID) [PMID 29507755]; WDFY1 (BioGRID) [PMID 35831314]; WDR5 (BioGRID) [PMID 33022573]; XPO1 (BioGRID) [PMID 26673895].
SEC31A interacts with ZDHHC5 (IntAct) [PMID 31402609]; ZFPL1 (BioGRID) [PMID 34079125]; ZRANB1 (BioGRID) [PMID 35944360].
SEC31A is in a complex with SAR1A (IntAct) [PMID 14681455, 27413010, 30065114, 35101600, 36594468]; SAR1B (IntAct) [PMID 14681455, 27413010, 30065114, 35101600, 36594468]; SEC13 (IntAct) [PMID 14681455, 27413010, 30065114, 35101600, 36594468]; SEC24A (IntAct) [PMID 14681455, 27413010, 30065114, 35101600, 36594468]; SEC24B (IntAct) [PMID 14681455, 27413010, 30065114, 35101600, 36594468]; SEC24C (IntAct) [PMID 14681455, 27413010, 30065114, 35101600, 36594468]; SEC24D (IntAct) [PMID 14681455, 27413010, 30065114, 35101600, 36594468]; SEC31B (IntAct) [PMID 14681455, 27413010, 30065114, 35101600, 36594468].